# protein import into mitochondrial intermembrane space

Organism: Schizosaccharomyces pombe
Source: Gene Ontology annotations
Aspect: biological process
Evidence codes: IBA biological aspect of ancestor; IC inferred by curator; IEA electronic annotation

The import of proteins from the cytosol across the outer mitochondrial membrane into the intermembrane space.

Genes annotated directly (4):
- hot15 (protein TIM chaperone): involved in, IBA
- mia40 (disulfide relay system thiol oxidase subunit Mia40): involved in, IEA; IBA
- mcp60 (protein Mcp60): involved in, IBA
- hot13 (protein TIM chaperone): involved in, IBA

Genes annotated directly: involved in, IC (6):
tom20, tom22, tom40, tom5, tom6, tom7

Further genes annotated to more specific terms (1):
- erv1 (sulfhydryl oxidase)

Identifier: GO:0045041
Synonyms: mitochondrial intermembrane space protein import; protein import into mitochondrial IMS; protein transport into mitochondrial IMS; protein transport into mitochondrial intermembrane space
Parent terms: is a mitochondrial protein import pathway
Child terms with annotated genes: protein import into the intermembrane space via the disulfide relay system (2)
